Gamma delta(γδ) T cell, Thymus
Homo sapiens, CellMarker 2.0

Cell Ontology: CL:0000798
Papers: Conventional and Computational Flow Cytometry Analyses Reveal Sustained Human Intrathymic T Cell Development From Birth Until Puberty. Frontiers in immunology 2020 (PMID 32849574)
Tissue: Thymus
Condition: normal

Marker genes (11):
- CD1A (CD1a molecule): experiment (PMID 32849574)
- CD28 (CD28 molecule): experiment (PMID 32849574)
- CD3: experiment (PMID 32849574)
- CD4 (CD4 molecule): experiment (PMID 32849574)
- CD69 (CD69 molecule): experiment (PMID 32849574)
- CD8β: experiment (PMID 32849574)
- TCRαβ: experiment (PMID 32849574)
- TCRγδ: experiment (PMID 32849574)
- Vγ9: experiment (PMID 32849574)
- Vδ1: experiment (PMID 32849574)
- Vδ2: experiment (PMID 32849574)
